GO term: replication fork protection complex
Species: Schizosaccharomyces pombe
Database: Gene Ontology annotations
Description: A heterotrimeric replication-pausing complex conserved in eukaryotes and associated with the replication fork; the complex stabilizes stalled replication forks and is thought to be involved in coordinating leading- and lagging-strand synthesis and in replication checkpoint signaling. Required for maximal fork speed both in vivo and in vitro.
Identifier: GO:0031298
Synonyms: fork pausing complex; FPC
Parent terms: is a nuclear protein-containing complex; part of nuclear replication fork
Aspect: cellular component
Evidence codes: IBA biological aspect of ancestor; IDA direct assay; ISO sequence orthology

Genes annotated directly (3):
- mrc1 (claspin): part of, ISO
- swi1 (replication fork protection complex subunit Swi1): part of, IDA PMID:15367656; IBA
- swi3 (replication fork protection complex subunit Swi3): part of, IDA PMID:15367656; IBA
